postsynaptic actin cytoskeleton organization
Bos taurus, Gene Ontology annotations

A process that is carried out at the cellular level which results in the assembly, arrangement of constituent parts, or disassembly of cytoskeletal structures comprising actin filaments and their associated proteins in the postsynaptic actin cytoskeleton.

Identifier: GO:0098974
Parent terms: is a actin cytoskeleton organization; is a postsynaptic cytoskeleton organization
Aspect: biological process
Evidence codes: IBA biological aspect of ancestor; IEA electronic annotation

Genes annotated directly (1):
- DBNL (drebrin like): involved in, IBA

Genes annotated directly: involved in, IEA (6):
- ACTB (actin beta)
- ACTBL2 (actin beta like 2)
- ACTG1 (actin gamma 1)
- ACTL8 (actin like 8)
- SRCIN1 (SRC kinase signaling inhibitor 1)
- WASF2 (WASP family member 2)
